Disease: multiple epiphyseal dysplasia 6
Species: Danio rerio
Database: Alliance of Genome Resources disease annotations
Description: A multiple epiphyseal dysplasia due to collagen 9 anomaly that has material basis in heterozygous mutation in the COL9A1 gene on chromosome 6p13.
Identifier: DOID:0070301
Synonyms: EDM6
Parent terms: is a autosomal dominant disease; is a multiple epiphyseal dysplasia due to collagen 9 anomaly
Evidence codes: IEA electronic annotation

Associated genes (2):
- col9a1b (collagen, type IX, alpha 1b): implicated via orthology, IEA based on COL9A1 (Hsa)
- col9a1a (collagen, type IX, alpha 1a): implicated via orthology, IEA based on COL9A1 (Hsa)
